Organism: Mus musculus
Source: UniBind robust binding sites (part 3 of 5)
Method: ChIP-seq peaks with a well-placed motif match, within 1000 bases of a transcription start site; from most of the collection's experiments

Genes with a site, most supported first, continued:
Usp48, Ece1, Otud3, Akr7a5, Slc66a1, Padi2, Fhad1, Tmem51, Tmem51os1, Gm13062, Vps13d, Zfp984, Gm20707, ENSMUSG00000078494, Agtrap, Mad2l2, Fbxo6, Gm15969, Gm16188, Gm833, Arhgef16, Pank4, Prkcz, Cdk11b, Gm16023,
Mrpl20, Mir200a, Mir200b, AW011738, Perm1, Abcb1b, Gm5106, Tmem243, Sema3a, Pclo, Sema3c, Cd36, Phtf2, Tmem60, Gsap, Napepld, Kcnh2, Tmub1, ENSMUSG00000105858, ENSMUSG00000104190, Smarcd3, Galntl5, Galnt11, ENSMUSG00000054116, Kmt2c,
Dpp6, Paxip1, Cnpy1, Rnf32, Lmbr1, ENSMUSG00000097561, 3110082J24Rik, Hadha, Hadhb, Cib4, Dpysl5, Tmem214, Gm43808, Ost4, ENSMUSG00000101678, Gtf3c2, Zfp513, Ppm1g, Slc4a1ap, Supt7l, Gm43809, Gm43852, Nat8l, Fam193a, Sh3bp2,
Lrpap1, Acox3, Ablim2, H2af-ps1, Gm40318, Gm20052, Rab28, Tapt1, Gm42984, Fam184b, 9630001P10Rik, Lcorl, ENSMUSG00000095857, Dhx15, 9230114K14Rik, Ccdc149, Anapc4, Sel1l3, Tbc1d19, Tbc1d1, Fam114a1, Mir574, Wdr19, Lias, Rpl9,
Smim14, Gm43552, ENSMUSG00000107195, Apbb2, Gnpda2, Atp10d, Nipal1, Tec, Ociad1, Lnx1, ENSMUSG00000085657, ENSMUSG00000107061, Tmem165, ENSMUSG00000072852, Uba6, Ugt2b34, Mob1b, Nup54, Scarb2, Ccng2, Mrpl1, Gm2861, Antxr2, Gm42759, Prdm8,
Bmp3, Gm43249, Vamp9, Sec31a, Wdfy3, ENSMUSG00000106492, Aff1, Thoc2l, Zfp326, Zfp644, Gm28039, Gm43592, Ccdc18, Tmed5, Slc26a1, Gm43676, Gm16019, E130006D01Rik, Gm43758, Gm43353, Mir7229, Sart3, Iscu, Tmem119, Usp30,
Ung, Acacb, Myo1h, Gm9936, Pop5, ENSMUSG00000107353, Pxn, Rab35, 1110006O24Rik, Bicdl1, Prkab1, Gm42854, Wsb2, Sdsl, Drc10, Tpcn1, Ptpn11, Ppp1cc, A930024E05Rik, Setd1b, Gm15747, Zcchc8, Kntc1, Rsrc2, Ccdc62,
Mphosph9, Mtrfr, Kmt5a, Snrnp35, Atp6v0a2, Ccdc92, Zfp664, Rflna, ENSMUSG00000104932, Dhx37, Bri3bp, Sfswap, ENSMUSG00000104873, Rabgef1, Gm42467, Auts2, Gtf2i, Clip2, ENSMUSG00000072573, Tmem270, Abhd11, Tbl2, Fzd9, Trim50, Hip1,
Ywhag, Ssc4d, Polr2j, Gm38082, Cux1, Fis1, ENSMUSG00000106476, Gnb2, ENSMUSG00000090873, Irs3, Cyp3a13, Zkscan1, Zfp113, Ap4m1, Mcm7, Zfp68, Gm42815, A430033K04Rik, Pdgfa, 6330403L08Rik, ENSMUSG00000106127, Chlsn, Gna12, ENSMUSG00000097559, Spdye4b,
Rbak, 2900089D17Rik, Baiap2l1, Dmrt1i, Smurf1, Kpna7, Rpl21, Lnx2, Polr1d, Pdx1, Gm15408, Hmgb1, Uspl1, Mm2pr, Tex26, Wdr95, Hsph1, Rfc3, Vps50, Bet1, Ppp1r9a, Asb4, Sem1, Sdhaf3, Gm26774,
Asns, ENSMUSG00000093317, Gm42852, ENSMUSG00000106871, Zfp800, Arf5, Impdh1, Klhdc10, Cep41, Mkln1os, Slc35b4, Akr1b10, ENSMUSG00000060411, Cyren, Stmp1, Ptn, D630045J12Rik, Hipk2, 1700025N23Rik, Parp12, 4930599N23Rik, Braf, Tmem178b, Dennd11, Gm2663,
Prss3b, Trbv3, Prss1l, Prss3l, Tpk1, Ezh2, Pdia4, Zfp282, Zfp212, Zfp777, ENSMUSG00000092928, Zfp862-ps, Repin1, Gm44965, Cycs, 5430402O13Rik, Nfe2l3, Skap2, Gm44077, Gm4872, Gm16499, 9130019P16Rik, Mindy4, Lsm5, Avl9,
ENSMUSG00000108260, BB365896, Gm45060, Ndnf, Serbp1, Mrpl35, Immt, Gm44771, Polr1a, Ptcd3, Mat2a, Particl, Tgoln1, ENSMUSG00000107440, Suclg1, Tacr1, Mogs, Gm43890, Dguok, Nagk, Zfp638, Cct7, Pradc1, Alms1, ENSMUSG00000101655,
Pcbp1, Snrnp27, Efcc1, Gm44210, ENSMUSG00000108120, Cnbp, ENSMUSG00000107798, Copg1, Gm43937, Mcm2, Tpra1, Gm44117, Aldh1l1, Iqsec1, Rbsn, Eogt, Gm44065, Gm32592, ENSMUSG00000088699, Pdzrn3, Trnt1, Lrrn1, Sumf1, Bhlhe40, 0610040F04Rik,
ENSMUSG00000100219, Mtmr14, Il17rc, Tatdn2, Gm44033, Sec13, Atg7, Vgll4, Rassf4, Tmem72, Zfp248, Dcp1b, Ninj2, Cecr2, Iqsec3, Clstn3, Phb2, Emg1, Spsb2, Tpi1, Cdca3, Usp5, Mrpl51, Ncapd2, Ndufa9,
Rad51ap1, Ferry3, ENSMUSG00000106843, Tspan11, Foxm1, Rhno1, Itfg2, Magohb, Gm44958, Smim10l1, Bcl2l14, Mansc1, Lockd, Fam234b, St8sia1, Caprin2, Sinhcaf, ENSMUSG00000085355, Bicd1, Myadm, Cnot3, ENSMUSG00000085039, Leng8, D030047H15Rik, Ppp1r12c,
Ppp6r1, Gm44878, Hspbp1, Zfp628, Nat14, Rasl2-9, Zfp787, Gm45841, Gm16306, Smim17, Zim1, Zfp954, Gm44697, Clcn4, Mir5620, Zfp551, Zfp606, Zscan22, Rnf225, Zfp446, Gm45508, Gm29442, Slc1a5, Strn4, Calm3,
Pnma8a, Sympk, Foxa3, Six5, Gm25134, Mark4, Gm36694, Gm44943, Zfp112, Zfp235, Zfp111, Zfp428, Pinlyp, Xrcc1, Rabac1, ENSMUSG00000108523, Erf, B9d2, Ccdc97, Gm29763, Numbl, ENSMUSG00000084974, Pld3, 2310022A10Rik, Zfp974,
Dyrk1b, Dll3, Pak4, Hnrnpl, Gm44702, Actn4, Dpf1, Wdr87, Zfp14, Tbcb, Polr2i, 1700020L13Rik, Wdr62, Clip3, Syne4, Rbm42, Gm17077, ENSMUSG00000097750, Lsr, Fam187b, Gramd1a, Gm10640, ENSMUSG00000078380, Cep89, Faap24,
Gm37452, Zfp939, ENSMUSG00000046372, Zfp619, Zfp715, Klk1b11, Klk1b24, 1700028J19Rik, 2410002F23Rik, Gm28496, Syt3, ENSMUSG00000108322, Pnkp, Ap2a1, Rps11, Rpl13a, Kash5, Trpm4, Gys1, Ruvbl2, Sphk2, Rpl18, Sack1e, ENSMUSG00000003271, Cyth2,
Gm45444, Kdelr1, Tmem143, Syngr4, Nav2, Gm29296, Svip, Mkrn3, Gm32061, Tjp1, Tars3, Gm44752, Asb7, Lins1, Adamts17, Mef2a, ENSMUSG00000109329, Gm39027, Igf1r, Pgpep1l, Mctp2, ENSMUSG00000108778, Rgma, Chd2, Fam174b,
ENSMUSG00000091890, Aen, Fanci, Polg, ENSMUSG00000108599, ENSMUSG00000108616, Pex11a, Wdr93, Ap3s2, ENSMUSG00000097699, Idh2, Sema4b, Vps33b, Prc1, Rccd1, Unc45a, Hddc3, Furin, Gm44851, Gm15880, Crtc3, 2900076A07Rik, Whamm, Ramac, 3110040N11Rik,
Gm45016, Gm45845, ENSMUSG00000108861, Stard5, Gm16638, Arnt2, 2310010J17Rik, Tmem126b, Dlg2, Gm45159, Gm45161, ENSMUSG00000108532, Alg8, Aamdc, Capn5, Emsy, Thap12, ENSMUSG00000086477, Wnt11, Dgat2, Neu3, Xrra1, Spcs2, Chrdl2, Kcne3,
Rab6a, Plekhb1, Fchsd2, Arap1, ENSMUSG00000110301, Lrrc51, Xntrpc, Rnf121, Xndc1, Pgap2, Stim1, Trim3, Dnhd1, Mrpl17, Lmo1, Ipo7, Swap70, ENSMUSG00000099803, Ctr9, Eif4g2, Tead1, ENSMUSG00000085945, Btbd10, ENSMUSG00000030664, Sox6,
1110004F10Rik, ENSMUSG00000087621, Plekha7, Arl6ip1, Syt17, Tmc5, Vps35l, ENSMUSG00000108979, Umod, Acsm1, Gm45792, Lyrm1, Dcun1d3, Polr3e, Mettl9, Gga2, Ubfd1, Ears2, Dctn5, Palb2, Arhgap17, Zkscan2, Kdm8, Xpo6, Spns1,
Cln3, Aldoa, Taok2, Kctd13, Zfp553, Zfp771, Dctpp1, Ctf1, Hsd3b7, Zfp668, Zfp646, Gm21974, Vkorc1, Rusf1, Bag3, ENSMUSG00000108713, Ate1, Nsmce4a, Tacc2, 2310057M21Rik, Zranb1, Ctbp2, Uros, Bccip, ENSMUSG00000081431,
Ppp2r2d, Mapk1ip1, Lrrc27, Stk32c, Gm45328, Fuom, Sirt3, Psmd13, Ptdss2, Tmem80, Gm16982, Tssc4, Gm38321, Gm28821, Tnfrsf23, Nadsyn1, Fadd, LTO1, Bc1, Insr, Camsap3, Cers4, Gm7461, Gm6410, Lig4,
Abhd13, Rab20, Ankrd10, Mir7238, Gm45592, Arhgef7, Mir9768, Slc9d1, Dcun1d2, Rasa3, Slc25a15, 1810012K16Rik, ENSMUSG00000097042, Vdac3, Ank1, ENSMUSG00000053979, Tcim, Lsm1, Bag4, Ash2l, ENSMUSG00000110351, Zfp703, Gm45267, Wrn, Ppp2cb,
ENSMUSG00000110178, Ppp1r3b, Gm45469, Prag1, Mtmr7, Asah1, Snx25, Gm15634, Cfap97, Acsl1, Casp3, Primpol, Rwdd4a, Trappc11, Cdkn2aip, 4930555F03Rik, Spcs3, Hpgd, Galnt7, Galntl6, ENSMUSG00000045746, Nek1, Msmo1, Npy1r, Lpl,
Lzts1, Gm10033, Zfp868, Zfp866, Gm20422, Gmip, Gatad2a, Tm6sf2, Hapln4, Ncan, Borcs8, Rfxank, ENSMUSG00000079033, Upf1, Crtc1, Kxd1, Ell, Gm45546, Gdf15, Kcnn1, Myo9b, Haus8, Use1, Ocel1, Ankle1,
Pgls, Fcho1, Cherp, Nwd1, Large1, Arhgap10, ENSMUSG00000097882, Smarca5, Usp38, Il15, Tecr, Dnajb1, Pkn1, Asf1b, Gm10644, Misp3, Mir1199, Rfx1, C330011M18Rik, D8Ertd738e, Gm50464, Rad23a, Farsa, Gcdh, Mast1,
Rnaseh2a, Hook2, Lonp2, Siah1a, Heatr3, ENSMUSG00000055968, Mir7071, Gm45641, Gm45643, Gm6658, Nudt21, Ogfod1, Mt1, ENSMUSG00000110524, Kifc3, Usb1, Zfp319, Mmp15, Slc38a7, Cklf, ENSMUSG00000110642, Dync1li2, ENSMUSG00000110630, Pdp2, Ces3a,
ENSMUSG00000099127, Lrrc36, Hsd11b2, Atp6v0d1, ENSMUSG00000104168, Ripor1, Gfod2, Tsnaxip1, Ranbp10, Cenpt, Slc7a6, ENSMUSG00000060019, Cdh1, Tango6, Nfat5, Gm38042, Atxn1l, Marveld3, Cog4, Sf3b3, Fcsk, Ddx19b, Aars1, Znrf1, Mon1b,
Maf, Cdh13, Osgin1, Klhl36, Usp10, ENSMUSG00000092329, 6430548M08Rik, Cibar2, Mir7687, Clmb, Klhdc4, ENSMUSG00000077421, Zfpm1, Mvd, Spg7, Chmp1a, Spata33, Spata2l, ENSMUSG00000097637, Fanca, Taf5l, Capn9, Arv1, Ttc13, Gm16237,
Kbtbd3, Aasdhppt, Gm19212, Tmem123, Cwc15, Kdm4d, Med17, Bkgd, Taf1d, Chordc1, Zfp558, Gm23316, Zfp846, Fbxl12, Ubl5, Cdc37, Kri1, Carm1, Smarca4, Kank2, Plppr2, Epor, Prkcsh, Odad3, Acp5,
Dpy19l1, Gm47772, Herpud2, Gm29642, Vps26b, Ncapd3, St14, Prdm10, 4930517E14Rik, Nfrkb, Arhgap32, Gm47785, Tirap, Chek1, Stt3a, Gm26787, Hspa8, Gm48565, Gm48710, Mir100hg, ENSMUSG00000111726, ENSMUSG00000076355, Pou2f3, Gm47542, A030010E16Rik,
Nectin1, Thy1, ENSMUSG00000060380, Bcl9l, Ddx6, Arcn1, Ube4a, Fxyd6, Sidt2, A830035O19Rik, 4930448E22Rik, ENSMUSG00000110864, ENSMUSG00000094893, Gm31816, Zbtb16, ENSMUSG00000111570, Usp28, Zw10, ENSMUSG00000105991, Tmprss5, Fdxacb1, Cfap68, Ppp2r1b, Cul5, Gm16124,
ENSMUSG00000087801, Hykk, Chrna5, Gm47886, Scaper, Gm7435, Gm36940, Snx33, ENSMUSG00000074284, Sin3a, Edc3, Stra6, Islr2, Stoml1, Bbs4, Lrrc49, Gm34105, Paqr5, Pias1, Map2k1, Dis3l, Gm47350, Igdcc3, ENSMUSG00000095892, Snx1,
Ciao2a, Fbxl22, Aph1b, Gm22145, Vps13c, Sltm, Mindy2, Zfp280d, Gm27253, Mns1, Gm27231, Gm16551, Gm20649, Gm28182, Leo1, Tinag, Cilk1, Filip1, Sh3bgrl2, Gm39384, Gm2109, Tpbg, Cep162, Gm28231, ENSMUSG00000094179,
Zfp949, 9430037G07Rik, Adamts7, Gm37805, Atr, 1700065D16Rik, Xrn1, Tfdp2, Atp1b3, Gm37637, Dbr1, Pccb, ENSMUSG00000100563, ENSMUSG00000099491, Amotl2, Cdv3, Gm29208, Dusp7, Acy1, Pcbp4, Gm28959, Gpr62, Dcaf1, Manf, ENSMUSG00000090207,
Nprl2, Cyb561d2, Tusc2, Hyal2, Gm9917, Hyal1, Gnat1, ENSMUSG00000102375, Sema3f, Rbm6, Traip, Rnf123, Rhoa, Tcta, Gm37401, Usp4, Usp19, Ndufaf3, ENSMUSG00000103103, Dalrd3, Celsr3, Nme6, ENSMUSG00000070282, Cdc25a, Map4,
Smarcc1, Ccrl2, Arpp21, Trim71, Dync1li1, Gpd1l, Stt3b, Gm45897, Ctdspl, Gm2415, Oxsr1, Gorasp1, Ttc21a, Xirp1, Cx3cr1, 5830454E08Rik, Gm34425, ENSMUSG00000110751, Sec22c, Nktr, Pomgnt2, ENSMUSG00000111873, ENSMUSG00000097322, Zfp660, Tmem42,
Gm9856, Gm49323, Lars2, Plp2, Ccdc120, Slc35a2, Pcsk1n, Mid1ip1, Fundc1, Usp11, Zfp182, Gm14549, Thoc2, Elf4, Or1aa2, Pabir2, Smim10l2a, Gm2155, Hmgb3, F8a, Arhgap4, Mecp2, Emd, ENSMUSG00000015290, Ikbkg,
Fam3a, G6pdx, Mtcp1, Brcc3, Cmc4, Vbp1, Pls3, Prkx, Pdk3, Zfx, Gspt2, Ophn1, Yipf6, Phka1, Chic1, Nexmif, Atp7a, ENSMUSG00000081748, Zmat1, Tceal1, Acsl4, Fam120c, A230072E10Rik, Shroom2, Ubqln2,
Pdha1, Phka2, Cdkl5, Fancb, Mospd2, Gemin8, Msl3, Mid1, Lypla1, Gm37988, ENSMUSG00000102706, Sntg1, Rrs1, Mybl1, Vcpip1, Gm39590, Snhg6, Cops5, Arfgef1, Cpa6, Prex2, Lactb2, Rpl7, Rdh10, Ube2w,
Gm38342, Eloc, D030040B21Rik, Crispld1, Gm16070, Paqr8, 6720483E21Rik, Tram2, Kcnq5, Gm7784, Sdhaf4, ENSMUSG00000102495, Lmbrd1, Phf3, Khdrbs2, Prim2, 1700001G17Rik, Bag2, Zfp451, Imp4, Vma22, ENSMUSG00000101223, Hs6st1, Uggt1, Arid5a,
Lman2l, Cnnm4, Cnnm3, Ankrd39, Cox5b, Actr1b, Mgat4a, Lyg1, Gm16151, Chst10, Rpl31, Pou3f3, ENSMUSG00000060424, Gm20646, ENSMUSG00000097063, Gm23126, AI597479, Fhl2, Tex30, Bivm, Gulp1, Slc40a1, Nabp1, Gm28055, Gm29453,
Mfsd6, Inpp1, Mstn, Asnsd1, Gm28551, Asdurf, Dnah7a, Stk17b, Gm24251, Ccdc150, ENSMUSG00000089245, Sf3b1, Rftn2, ENSMUSG00000097649, Mars2, Boll, 1700066M21Rik, 4930558J18Rik, Spats2l, Kctd18, Sgo2a, Aox1, Bzw1, Gm20257, Casp8,
Tmem237, ENSMUSG00000097573, Mpp4, Fzd7, Sumo1, Nop58, Fam117b, Carf, Cyp20a1, Raph1, ENSMUSG00000103215, Pard3bos2, Nrp2, Ino80d, Ino80dos, Klf7, Creb1, Ccnyl1, 2810408I11Rik, ENSMUSG00000102140, Idh1, Acadl, Lancl1, Ikzf2, Bard1,
Tmem169, Pecr, Smarcal1, Rpl37a, Aamp, Tmbim1, Slc11a1, Ctdsp1, Vil1, Zfp142, Bcs1l, Ttll4, Prkag3, Cdk5r2, Retreg2, Zfand2b, Ankzf1, Atg9a, Resp18, Gmppa, Obsl1, Inha, Pax3, Farsb, Mrpl44,
Nyap2, Irs1, Rhbdd1, ENSMUSG00000065055, Daw1, Sphkap, Fbxo36, Itm2c, Psmd1, Armc9, Nucleolin, ENSMUSG00000073627, Nmur1, Dis3l2, Eif4e2, Dnajb3, Hjurp, Sh3bp4, Agap1, Drc11, 4930434B07Rik, Gm38277, ENSMUSG00000098368, Scly, Espnl,
Gm17090, ENSMUSG00000100253, Per2, Asb1, Gm37036, Ndufa10, Gpc1, Kif1a, Sned1, Septin2, Sept2, Farp2, Fam174a, Slco4c1, Cdh20, ENSMUSG00000089206, Zcchc2, Kdsr, Vps4b, Serpinb12, Serpinb8, Dsel, Cntnap5a, Gm17916, Tsn,
Clasp1, Tfcp2l1, Inhbb, Ptpn4, Tmem177, Cfap221, C1ql2, ENSMUSG00000099957, Ccdc93, Slc35f5, Gpr39, Ccnt2, 2900009J06Rik, Ubxn4, Cxcr4, Cd55, ENSMUSG00000085526, Pfkfb2, Gm29427, Gm28857, Gm37084, Mapkapk2, Eif2d, Gm37954, Srgap2,
Fam72a, Pm20d1, Nucks1, Slc60a1, Gm7241, Klhdc8a, Nuak2, Nfasc, Ppp1r15b, Gm26616, Gm28040, Golt1a, Kiss1, Sox13, Prelp, Adora1, Tmem183a, Cyb5r1, Adipor1, Klhl12, Gm37935, Rabif, Ube2t, Lgr6, Rnpep,
Shisa4, Ipo9, Phlda3, Gm37759, Mroh3, Ddx59, 9230116N13Rik, Zfp281, Platr23, ENSMUSG00000097113, Gm4258, ENSMUSG00000101793, Crb1, Zbtb41, B3galt2, Uchl5, Ro60, Gm29170, Gm37749, Ptgs2, Ptgs2os, Tpr, Odr4, Swt1, Trmt1l,
Colgalt2, Smg7, Nmnat2, Dhx9, C230024C17Rik, Rnasel, A830008E24Rik, Ier5, Stx6, ENSMUSG00000104181, Xpr1, Acbd6, Qsox1, Tdrd5, ENSMUSG00000103705, Axdnd1, Soat1, Abl2, Tor3a, ENSMUSG00000049881, Rasal2, Brinp2, 4930523C07Rik, ENSMUSG00000104111, Mrps14,
Rabgap1l, Rc3h1, Zbtb37, Gas5, Gm26224, Gm22357, Gm22489, Klhl20, Ankrd45, Tnfsf4, 2810442N19Rik, Vamp4, Prrc2c, Kifap3, Mettl18, Firrm, Nme7, Blzf1, Atp1b1, Gm32569, Sft2d2, Tiprl, Mpzl1, ENSMUSG00000102363, Gm7626,
ENSMUSG00000103400, Mir6347, Aldh9a1, Rxrg, Gm37839, Hsd17b7, 3110045C21Rik, Atf6, ENSMUSG00000099119, Pcp4l1, Tomm40l, B4galt3, Ppox, Usp21, Pfdn2, Nit1, Pea15a, Pigm, Igsf9, Tagln2, ENSMUSG00000104351, Cfap45, Dusp23, Apcs, Fmn2,
Opn3, Chml, Exo1, Akt3, Gm26801, Adss2, Kif26b, Smyd3, Cdc42bpa, Coq8a, Stum, Parp1, Acbd3, Sde2, Cnih4, Wdr26, Ccdc121rt1, Gm5533, Enah, Gm37542, Disp1, Dusp10, 1700056E22Rik, Gm23349, Mtarc2,
Bpnt1, Gm37272, Rrp15, ENSMUSG00000097784, ENSMUSG00000104394, Gm38155, Gm37896, Kctd3, Ptpn14, Gm37422, Prox1, Angel2, Vash2, Flvcr1, ENSMUSG00000097845, Tatdn3, Nsl1, Ppp2r5a, Gm37432, Ints7, Dtl, Gm10516, Gm37055, Rcor3, Utp25,
Irf6, Mir205hg, A330023F24Rik, Gm16897, Gm37027, Cd46, Plekhg1, Akap12, Rmnd1, Dcph1, Fbxo5, Pcmt1, Nup43, Lats1, Sash1, Shprh, Fbxo30, ENSMUSG00000097007, B230208H11Rik, Stx11, Fuca2, Adat2, Pex3, Hivep2, Gm20655,
Arfgef3, Gm32926, Tnfaip3, Map7, Mtfr2, ENSMUSG00000111227, Gm26577, Gm29323, E030030I06Rik, Raet1e, Raet1d, Tbpl1, LOC139637970, Stx7, Enpp1, Enpp3, Med23, Akap7, Gm36908, L3mbtl3, Mtcl3, ENSMUSG00000056316, 9330159F19Rik, Echdc1, ENSMUSG00000110830,
Gm47483, Gm30698, Cenpw, Trmt11, Ncoa7, Hey2, Tpd52l1, Rnf217, Gm47940, Zup1, Rwdd1, Nt5dc1, Hdac2, Ccn6, Rev3l, Mfsd4b3-ps, Slc60a2a, Rpf2, Ddo, Smpd2, Ppil6, Ccdc162, Pdss2, ENSMUSG00000111368, Cd24a,
ENSMUSG00000111377, 4933404K13Rik, Prep, Hace1, Gm48123, Ascc3, Sim1, Rfx6, Fam184a, Pkib, LOC100504180, Duxf3, Ranbp2, ENSMUSG00000055958, Septin10, Sowahc, Micu1, ENSMUSG00000091184, Dnajb12, Psap, Sgpl1, Eif4ebp2, D830039M14Rik, ENSMUSG00000112710, Ppa1,
Sar1a, ENSMUSG00000112581, Tysnd1, Aifm2, Fam241b, Mir7662, Tspan15, Supv3l1, 4930507D05Rik, Vps26a, Ddx21, Gm47257, Stox1, Rufy2, Sirt1, Nrbf2, Egr2, Rtkn2, Rhobtb1, A930033H14Rik, Slc16a9, Tfam, Cisd1, Ipmk, Gm4797,
Pcdh15, Lrrc75b, Ddt, Mif, Chchd10, Slc19a1, Col18a1, Slx9, Pttg1ip, Sumo3, Gm49325, Krtap10-33, Krtap10-34, Lrrc3, Pfkl, Dnmt3l, Aire, Icosl, Gatd3a, Rrp1, Gm47495, Mier2, Madcam1, Polrmt, Plppr3,
Kiss1r, R3hdm4, Tmem259, Gpx4, Stk11, Midn, Cirbp, Dazap1, Apc2, 2310011J03Rik, Reep6, Uqcr11, Rexo1, Abhd17a, Gm29093, Mknk2, Mob3a, Izumo4, Ap3d1, Dot1l, Sf3a2, Plekhj1, Sppl2b, Lsm7, Lmnb2,
Gadd45b, Gng7, Thop1, Zbtb7a, Eef2, ENSMUSG00000085779, Mrpl54, Tjp3, Hmg20b, Mfsd12, Fzr1, Dohh, Celf5, Tle5, BC025920, AU041133, Hcfc2, Nfyb, Chst11, Nopchap1, Aldh1l2, Tcp11l2, Fhl4, Tmem263, Cry1,
Abtb3, ENSMUSG00000112451, ENSMUSG00000112479, Pwp1, Prdm4, Rtcb, Fbxo7, ENSMUSG00000097692, Timp3, Gm19989, Hsp90b1, Ttc41, ENSMUSG00000092686, 1700113H08Rik, 4930555G07Rik, Pah, Washc3, Gm16235, Chpt1, Utp20, Gas2l3, Nr1h4, Ikbip, Apaf1, Slc25a3,
Rmst, Gm49783, Cdk17, Elk3, Ntrn4it1, Usp44, ENSMUSG00000111349, Fgd6, Vezt, Gm49628, Nr2c1, Gm16155, Cep83, Cep83os, Gm48867, 5730420D15Rik, Mrpl42, Ube2n, Nudt4, ENSMUSG00000112439, Btg1, Dcn, Gm34297, Poc1b, Rlig1,
Mgat4c, Alx1, Gm17028, Slc6a15, Tmtc2, Syt1, Nav3, Gm28592, 4933440J02Rik, Krr1, Kcnc2, Tbc1d15, Kcnmb4, Kcnmb4os2, Cct2, Frs2, Nup107, Dyrk2, Cand1, Grip1os2, Grip1, Helb, Tmbim4, Llph, Gm48435,
Gm48591, Rassf3, ENSMUSG00000112539, Xpot, Kics2, Mirlet7i, ENSMUSG00000112237, Usp15, ENSMUSG00000099088, Gm4129, Gm47862, Gm30539, Tsfm, Cyp27b1, Os9, Kif5a, Dctn2, Mbd6, ENSMUSG00000092593, Mars1, Lrp1, Nab2, ENSMUSG00000040195, Zbtb39, Sdr9c7,
Prim1, Ptges3, Snord59a, Rbms2, Gls2, Gm52965, Pan2, ENSMUSG00000088393, Slc39a5, Rnf41, Mir8105, Myl6, Rps26, Ikzf4, Gm26876, Dgka, Pym1, Ormdl2, Sarnp, Rdh5, Selenom, Morc2a, Tug1, Osbp2, Slc35e4,
Pes1, Gal3st1, ENSMUSG00000084170, Sec14l2, Rnf215, Castor1, Mtmr3, Zmat5, Uqcr10, Nf2, Gm24958, ENSMUSG00000104880, Ewsr1, Emid1, Kremen1, Znrf3, Ccdc117, Mrps24, Ube2d-ps, Pold2, Ccm2, Gm24000, Tns3, Gm11992, Sun3,
Ddc, Grb10, Cobl, Etaa1, ENSMUSG00000086468, 8430419K02Rik, Cep68, Lgalsl, Gm12037, Peli1, Gm12043, Ehbp1, Tmem17, Gm12052, Zrsr1, Cct4, Fam161a, ENSMUSG00000085665, Xpo1, Pus10, Pex13, Rel, Bcl11a, Gm12064, Fancl,
Vrk2, ENSMUSG00000068314, Ccdc85a, Ppp4r3b, ENSMUSG00000086725, Prorsd1, ENSMUSG00000085165, Rps27a, Clhc1, Rtn4, Gm12094, Psme4, Asb3, Erlec1, Bod1, Cpeb4, Fbxw11, Ranbp17, ENSMUSG00000073052, Kcnip1, Rars1, Mat2b, Nudcd2, Hmmr, Slu7,
C1qtnf2, Ttc1, Rnf145, Nipal4, Cdk2ap1rt, Mapk9, Mrnip, Maml1, Canx, Hnrnph1, Gm12200, Zfp354a, Clk4, Msantd5l, Col23a1, Hnrnpab, Nhp2, Sar1b, Jade2, Xtbd1, Gm12204, Ppp2ca, ENSMUSG00000093006, Fstl4, Leap2,
Kif3a, A430108G06Rik, Slc22a21, Slc22a4, Acsl6, Gm12224, Fnip1, Cdc42se2, ENSMUSG00000088231, Glra1, Galnt10, 2010001A14Rik, Larp1, Mrpl22, Irgm2, H2bc27, Trim17, H2ac25, H2bc26, ENSMUSG00000106175, ENSMUSG00000072902, Gjc2, Arf1, Zkscan17, 4933439C10Rik,
Mprip, Cops3, Nt5m, Rasd1, 4930412M03Rik, Srebf1, Alkbh5, Llgl1, Flii, Top3a, Smcr8, Shmt1, Aldh3a2, Mfap4, Mapk7, Epn2, Sack1g, Prpsap2, Akap10, Gm12273, Gm55648, Cenpv, Zfp287, Tvp23b, Cox10,
ENSMUSG00000087497, Arhgap44, Dnah9, Pirt, Gas7, C78197, Gm12305, Pik3r5, Rpl26, Aurkb, ENSMUSG00000072809, Tmem107, Vamp2, Per1, Alox8, Cntrob, Trappc1, Kcnab3, Rnf227, Cyb5d1, Naa38, Tmem88, Kdm6bos, Wrap53, Atp1b2,
Sat2, Mpdu1, Mir1934, Eif4a1, Senp3, Tnfsf13os, Tnfsf13, Chrnb1, Tmem102, Tmem256, Plscr3, Kctd11, 2810408A11Rik, Neurl4, Gps2, Ybx2, Slc2a4, Ctdnep1, Elp5, ENSMUSG00000105100, Phf23, Dvl2, Acadvl, Slc16a11, Bcl6b,
Gm21988, Rnasek, Mir7115, Med11, Psmb6, Pfn1, Gm12319, Spag7, Kif1c, Inca1, Zfp3, Rabep1, Rpain, Nup88, Dhx33, Derl2, Mis12, Wscd1, Pimreg, Txndc17, 4933427D14Rik, Gm57849, Med31, 4930563E22Rik, Smtnl2,
Ggt6, Spns2, Ankfy1, Zzef1, Cyb5d2, Camkk1, Haspin, Ctns, Shpk, Aspa, Or1d2, Cluh, Mettl16, Mnt, Sgsm2, Srr, Smg6, Dph1, Rtn4rl1, Mir22, Tlcd2, Slc43a2, Myo1c, ENSMUSG00000087059, Rflnb,
Tlcd3a, Blmh, Slc6a4, Gm10392, Taok1, Nufip2, Dhrs13, Dhrs13os, Eral1, Fam222b, Supt6, Sdf2, Bltp2, Pigs, Slc46a1, Ift20, Tnfaip1, Nlk, Lyrm9, Ksr1, Wsb1, Omg, Gm24887, Suz12, Tefm,
Rhot1, Rhbdl3, Psmd11, Cdk5r1, C030013C21Rik, Tmem98, Asic2, Gm38577, Cct6b, Zfp830, Lig3, Gm11423, Nle1, Slfn9, AA465934, Pex12, Ap2b1, Ccl3, Heatr6, Ddx52, Synrg, Aatf, Lhx1, Lhx1os, Dhrs11,
4930502E09Rik, Appbp2, Appbp2os, Bcas3, Bcas3os1, Tbx4, Ints2, Rnft1, Dhx40, Smg8, Ska2, Prr11, Trim37, Gm11491, Gm22883, Rad51c, Tex14, ENSMUSG00000095969, ENSMUSG00000096205, ENSMUSG00000098641, ENSMUSG00000104896, ENSMUSG00000098925, ENSMUSG00000105115, Septin4, Mtmr4,
Supt4a, Mks1, Srsf1, Gm11508, Vezf1, Mrps23, ENSMUSG00000108634, ENSMUSG00000081304, Utp18, Mbtd1, Luc7l3, Cacna1g, Epn3, Chad, Acsf2, Mrpl27, Eme1, Ppp1r9b, Itga3, Gm11520, Fam117a, Gm11521, Ngfr, Phb1, Zfp652,
Zfp652os, Phospho1, ENSMUSG00000085578, 4833417C18Rik, Igf2bp1, Gm29202, Gm37179, Snf8, Ttll6, Hoxb3, Cbx1, Sp2, Sp6, Gm11532, Mrpl10, Lrrc46, Gm11574, Mir7235, Kpnb1, Npepps, Gm11592, Arhgap23, ENSMUSG00000085586, ENSMUSG00000093004, Mllt6,
Pip4k2b, Mir8102, ENSMUSG00000098813, Rpl19, Gm20644, Stard3, 1700003D09Rik, Pgap3, Erbb2, Gm12352, Zpbp2, Thra, Rapgefl1, Cdc6, Top2a, Gm14182, Krtap4-6, Gm52961, Krtap4-8, Krtap4-27, Krt19, Hap1, Jup, Gm12348, Fkbp10,
Klhl11, Odad4, Hspb9, Stat5b, Stat3, Cavin1, Mir6928, Psmc3ip, Retreg3, Tubg1, Tubg2, Wnk4, ENSMUSG00000076227, ENSMUSG00000082478, Aarsd1, ENSMUSG00000065944, 4930417O22Rik, Mpp2, Ppy, Lsm12, G6pc3, Hdac5, Mir8101, Tmub2, Atxn7l3,
Slc25a39, 2410004I01Rik, Dcakd, Nmt1, Hexim1, Hexim2, Gosr2, C130046K22Rik, Arf2, Gm11639, Tlk2, ENSMUSG00000099681, LOC115487808, Marchf10, Tanc2, Ace, Dcaf7, Taco1, ENSMUSG00000085255, ENSMUSG00000075480, Strada, Ddx42, Ccdc47, Ftsj3, Psmc5,
Ddx5, Kpna2, Nol11, Helz, ENSMUSG00000059706, Prkca, Axin2, Gna13, Gm11696, Slc16a6, Gm22378, Prkar1a, Fam20a, ENSMUSG00000087393, Abca8b, Abca5, ENSMUSG00000087259, Sstr2, Gprc5c, Nat9, Slc38a12, Grin2c, Mir3968, Slc16a5, Nt5c,
Gga3, Mrps7, Recql5, Sap30bp, Unk, Trim65, Mrpl38, Fbf1, Acox1, Ten1, Evpl, Srp68, Exoc7, Prpsap1, Rpl36-ps1, Prcd, Snhg16, Snord1a, Jmjd6, Mettl23, Mgat5b, Gm11731, Tnrc6c, Tmc6, 6030468B19Rik,
Socs3, Cyth1, Usp36, Cbx4, Mir1932, Endov, A930037H05Rik, Baiap2, Gm11767, Cep131, Gm11770, Bahcc1, ENSMUSG00000085501, Faap100, Oxld1, Ccdc137, Mrpl12, Slc25a10, Alyref, Anapc11, Mafg, Aspscr1, Cenpx, Lrrc45, Hmga1b,
Dus1l, Ogfod3, Hexd, Cybc1, Narf, Foxk2, Rab40b, Qtgal, Rab10, Dnajc27, Cenpo, Ptrhd1, Itsn2, Gm3625, Pfn4, Fam228b, Atad2b, Gm48076, Rhob, Sdc1, ENSMUSG00000096940, Gm47391, Wdr35, Rdh14, ENSMUSG00000103287,
Smc6, Gen1, Rad51ap2, Mycn, Gm35725, Gm48605, Greb1, Rock2, Gm49326, Adam17, Gm49586, Grhl1, Klf11, Rrm2, Mboat2, 2900060N12Rik, ENSMUSG00000113669, Gm47713, Sox11, Gm4166, ENSMUSG00000113616, Eipr1, Gm31508, Myt1l, Sh3yl1,
Acp1, Cbll1, Gm29541, Bcap29, Dus4l, Cog5, Gm48809, Pik3cg, Nampt, F730043M19Rik, Ube2frt, Crppa, ENSMUSG00000091007, Etv1, ENSMUSG00000114166, Immp2l, Lrrn3, Gm33680, Gm48659, Scfd1, Dtd2, ENSMUSG00000064663, Akap6, Egln3, ENSMUSG00000096349,
ENSMUSG00000096214, ENSMUSG00000095590, Cfl2, ENSMUSG00000113209, Baz1a, Gm20403, Ralgapa1, ENSMUSG00000046747, ENSMUSG00000092949, Brms1l, Gemin2, Rpl21-ps3, Lrfn5, Gm527, Klhl28, Togaram1, Prpf39, Mis18bp1, Rps29, ENSMUSG00000099021, ENSMUSG00000105788, ENSMUSG00000106279, Mgat2, Rpl36al, Pole2,
Gm47545, ENSMUSG00000099250, ENSMUSG00000105145, ENSMUSG00000105398, Arf6, ENSMUSG00000052673, Sos2, L2hgdh, Dmac2l, Atl1, Map4k5, Gm3086, Gm19221, Sav1, Tmx1, Actr10, Arid4a, 3110056K07Rik, Timm9, 2700049A03Rik, 4930404H11Rik, Daam1, Lrrc9, 4930447C04Rik, Six4,
Trmt5, Slc38a6, Prkch, Hif1a, Sertad4b-ps, Wdr89, Mthfd1, Gm47525, Akap5, ENSMUSG00000112096, Max, Plek2, Pigh, Vti1b, Rdh11, Zfyve26, Zfp36l1, ENSMUSG00000097729, Actn1, Gm47766, Exd2, Ccdc177, Susd6, Gm47941, Map3k9,
ENSMUSG00000113303, Sipa1l1, Gm48242, Dpf3, Zfyve1, Psen1, Numb, Riox1, Gm26571, Acot1, Acot6, Dnal1, Mideas, Ptgr2, Zfp410, Gm47484, Fam161b, Coq6, Bbof1, Aldh6a1, Lin52, Isca2, Npc2, Dlst, Pgf,
ENSMUSG00000103301, Gpatch2l, Pomt2, Ahsa1, ENSMUSG00000106561, ENSMUSG00000064938, Gm29362, Mir3068, Gtf2a1, ENSMUSG00000086689, Sel1l, Gm47984, ENSMUSG00000059695, Gm40893, Ptpn21, Zc3h14, Ttc8, 4930474N09Rik, 1700064M15Rik, Efcab11, Calm1, Ppp4r3a, D130020L05Rik, Atxn3, Cpsf2,
Ndufb1, Lgmn, ENSMUSG00000095174, Lyset, Moap1, Ubr7, Gon7, Gm28051, Btbd7, Fam181a, Gm29508, Gm45777, Otub2, Ifi27l2b, Gm28577, Serpina3a, Serpina3n, Dicer1, Gm47650, ENSMUSG00000090607, Ccdc85c, Cyp46a1, Degs2, Yy1, Gm34220

Transcription factor: Ptf1a (pancreas specific transcription factor, 1a)
